Organism: Homo sapiens
Source: Harmonizome dataset DisGeNET Gene-Disease Associations
Set type: disease
Association: gene-disease associations curated from genetic association studies
Measurement: genetic association by data aggregation from genome-wide association and other genetic association studies

Genes (31):
AIMP1, AKT1, AMPD2, ATAD3A, BRCA2, CASK, CHMP1A, CLP1, COASY, DKC1, EXOSC3, EXOSC8, ITGA2B, ITPR1, KIF26B, PALS2, PCLO, RARS2, RBM7, SEPSECS, SLC25A46, TBC1D23, TOE1, TRIP13, TSEN15,
TSEN2, TSEN34, TSEN54, VLDLR, VPS53, VRK1

Set: Congenintal Pontocerebellar Hypoplasia
Link: https://www.disgenet.org/browser/0/1/0/C3554209
